# KLF8 (KLF transcription factor 8)

Organism: Homo sapiens
Source: RegNetwork

Targets (10):
FHL3, SLC22A3, FN1, CTBP2, VIM, EPSTI1, MMP9, MMP14, CDH2, CDH1
